# piRNA binding (GO:0034584)

Organism: Mus musculus
Source: miEAA, GO Annotations indirect mature

microRNAs (16):
mmu-miR-503-5p, mmu-miR-466b-3p, mmu-miR-467g, mmu-miR-1b-5p, mmu-miR-17-5p, mmu-miR-466p-3p, mmu-miR-466f-3p, mmu-miR-466l-3p, mmu-miR-297b-3p, mmu-miR-466m-3p, mmu-miR-466e-3p, mmu-miR-466a-3p, mmu-miR-466d-3p, mmu-miR-466c-3p, mmu-miR-298-5p, mmu-miR-466o-3p
